Organism: Homo sapiens
Source: Enrichr library Rare Diseases GeneRIF ARCHS4 Predictions
Set type: genes associated with a disease
Resource: https://www.ncbi.nlm.nih.gov/gene/about-generif

Genes (200):
ABCC1, ABCD1, ACTN1, ACTR3, ADAM9, ADM, AMPD3, ANO6, ANXA5, APLP2, ARHGAP31, ARHGEF11, ATP13A3, B4GALT5, BCL3, CAPNS1, CAPZB, CAVIN1, CD274, CD44, CD63, CD68, CDC42BPB, CEBPB, CHMP4B,
CHPF2, CKAP4, CLCF1, CLIC4, COL6A1, COL6A2, CRIM1, CRTAP, CTNNA1, CTSA, CTSB, CTSL, CTSZ, CXCL3, CYFIP1, CYP1B1, DAB2, DDR2, DENND5A, DNASE1L1, DRAM1, DSE, ECE1, ECM1, EFEMP2,
EHD1, EHD2, EHD4, ELL, EMILIN2, EMP1, ENG, EXT1, FAM20C, FLII, FLNA, FNDC3B, FOSL2, FRMD6, FSTL1, FURIN, GAA, GNAI2, GNS, GPR84, GRINA, GRN, HDLBP, HEG1, HELZ2,
HEXB, HTRA1, ICAM1, IER3, IFNGR2, IGF2R, IL13RA1, IL1B, IRAK2, ISY1-RAB43, ITGB1, ITGB5, LACTB, LAMB2, LAMC1, LAMP1, LASP1, LATS2, LGALS1, LHFPL2, LMNA, LRP1, LRP10, LTBP2, MAN2B1,
MAPKAPK2, METRNL, MGAT1, MMP14, MMP19, MRC2, MSC, MVP, MXRA8, MYH9, MYO1C, MYO9B, MYOF, NDST1, NECTIN2, NFKB2, NIBAN2, NINJ1, NOTCH2, NUCB1, OGFR, PALM2AKAP2, PARVA, PDCD1LG2, PFKFB3,
PI4K2A, PILRA, PIM3, PLAUR, PLEKHM2, PLEKHO2, PLXND1, PPARD, PPP1R18, PSAP, PTGS2, PTPN1, PTX3, PXDC1, RAB35, RAB5C, RAB7B, RAPGEF1, RCN3, RELB, RHOC, RIPK1, RNF19B, RRAS, S100A11,
SBNO2, SDF4, SEC61A1, SERPINB8, SH3PXD2B, SIRPA, SLC15A3, SLC16A3, SLC39A13, SLC39A7, SNX33, SNX9, SOCS3, SPHK1, SPSB1, SQOR, SQSTM1, SRC, SRXN1, SZRD1, TBC1D2B, TFE3, TGFBI, TGFBR2, THBS1,
TICAM1, TIMP2, TLN1, TMBIM1, TMEM127, TNFAIP2, TNIP1, TNS3, TOM1, TPD52L2, TPM4, TRAM2, TRIM25, TRIP10, TSPAN4, TUBB6, UBE2Z, UBTD1, VASP, VEGFC, VIM, WDR1, ZC3H12A, ZDHHC5, ZYX

Gene set: Adenomyosis
